Structure: AINL
Species: Caenorhabditis elegans
Database: Alliance of Genome Resources curated wild-type expression
Description: Ring interneuron
Identifier: WBbt:0003967
Parent terms: is a lateral ganglion left neuron; is a head neuron; is a AIN; is a embryonic cell

Genes expressed here (47):
- zag-1 (Zinc finger E-box-binding homeobox protein zag-1): (L4 larva Ce, in situ reporter) PMID:32814896; (Nematoda Life Stage, in situ reporter) PMID:30291162
- mbr-1 (Mblk-1-related factor 1): (Nematoda Life Stage, in situ reporter) PMID:16139210; (Nematoda Life Stage, in situ reporter) PMID:33378642
- exc-7 (RRM domain-containing protein): (newly molted young adult hermaphrodite Ce, expression assay) PMID:32550450
- cho-1 (High-affinity choline transporter 1): (Nematoda Life Stage, in situ reporter) PMID:33378642; (Nematoda Life Stage, in situ reporter) PMID:26705699
- ceh-58 (Homeobox domain-containing protein): (L4 larva Ce, expression assay) PMID:32814896
- tab-1 (Homeobox domain-containing protein): (L4 larva Ce, expression assay) PMID:32814896
- srg-14 (Serpentine receptor class gamma-14): (Nematoda Life Stage, in situ reporter) PMID:29293491
- nlp-3 (Neuropeptide-Like Protein): (Nematoda Life Stage, in situ reporter) PMID:30677018
- unc-103 (Cyclic nucleotide-binding domain-containing protein;Potassium voltage-gated channel unc-103): (Nematoda Life Stage, in situ reporter) PMID:12684455; (Nematoda Life Stage, in situ reporter) PMID:16399684
- ceh-30 (Homeobox protein ceh-30): (L4 larva Ce, in situ reporter) PMID:32814896
- ceh-74 (Homeobox domain-containing protein): (L4 larva Ce, in situ reporter) PMID:32814896
- inx-8 (Innexin-8): (Nematoda Life Stage, in situ reporter) PMID:19621339
- ncam-1 (NCAM (neural cell adhesion molecule) homolog): (Nematoda Life Stage, in situ reporter) PMID:19341471
- sox-2 (HMG box domain-containing protein;Transcription factor sox-2): (Nematoda Life Stage, RNA in situ) PMID:26153233; (Nematoda Life Stage, in situ reporter) PMID:26341465
- ceh-41 (Homeobox domain-containing protein): (L4 larva Ce, in situ reporter) PMID:32814896
- che-7 (Innexin): (Nematoda Life Stage, in situ reporter) PMID:19621339
- ceh-89 (Homeodomain-only protein): (L4 larva Ce, expression assay) PMID:32814896
- ceh-21 (Homeobox protein ceh-21): (L4 larva Ce, in situ reporter) PMID:32814896
- ttx-3 (LIM/homeobox protein ttx-3): (Nematoda Life Stage, in situ reporter) PMID:24353061; (L4 larva Ce, expression assay) PMID:32814896
- nhr-67 (Nuclear hormone receptor family member nhr-67): (Nematoda Life Stage, in situ reporter) PMID:19641012
- ceh-100 (Homeobox domain-containing protein): (L4 larva Ce, expression assay) PMID:32814896
- wrk-1 (Ig-like domain-containing protein): (Nematoda Life Stage, in situ reporter) PMID:19341471
- unc-42 (Homeobox protein unc-42): (Nematoda Life Stage, immunohistochemistry) PMID:10207148
- ceh-10 (Homeobox protein ceh-10): (Nematoda Life Stage, in situ reporter) PMID:7789259
- ceh-39 (Homeobox protein ceh-39): (L4 larva Ce, in situ reporter) PMID:32814896
- inx-17 (Innexin-17): (Nematoda Life Stage, in situ reporter) PMID:19621339
- xdh-1 (xanthine dehydrogenase): (Nematoda Life Stage, in situ reporter) PMID:32009302
- lgc-38 (Gamma-aminobutyric acid receptor subunit beta): (Nematoda Life Stage, in situ reporter) PMID:27740909
- lin-41 (Protein lin-41): (Nematoda Life Stage, expression assay) PMID:35622497
- unc-7 (Innexin;Innexin unc-7): (Nematoda Life Stage, in situ reporter) PMID:19621339
- ceh-44 (Homeobox protein cut-like ceh-44): (L4 larva Ce, expression assay) PMID:32814896
- ceh-18 (Homeobox protein ceh-18;POU domain protein): (L4 larva Ce, in situ reporter) PMID:32814896
- srh-277 (Serpentine Receptor, class H): (Nematoda Life Stage, in situ reporter) PMID:29293491
- grk-2 (G protein-coupled receptor kinase 2): (Nematoda Life Stage, in situ reporter) PMID:28968387
- flp-19 (WANQVRF-amide): (Nematoda Life Stage, in situ reporter) PMID:15236235; (Nematoda Life Stage, in situ reporter) PMID:33378642
- unc-17 (Vesicular acetylcholine transporter unc-17): (Nematoda Life Stage, in situ reporter) PMID:26705699
- ceh-38 (Homeobox protein ceh-38;One cut domain family member): (L4 larva Ce, in situ reporter) PMID:32814896
- ceh-88 (Homeobox domain-containing protein): (L4 larva Ce, in situ reporter) PMID:32814896
- unc-47 (Vesicular GABA transporter): (Nematoda Life Stage, in situ reporter) PMID:27740909
- rig-1 (neuRonal IGCAM): (Nematoda Life Stage, in situ reporter) PMID:19341471
- ceh-48 (One cut domain family member): (L4 larva Ce, in situ reporter) PMID:32814896
- ins-1 (Insulin-like peptide INSL5): (Nematoda Life Stage, in situ reporter) PMID:35017611
- unc-9 (Innexin;Innexin unc-9): (Nematoda Life Stage, in situ reporter) PMID:19621339
- unc-8 (Degenerin unc-8): (Nematoda Life Stage, in situ reporter) PMID:33378642
- ceh-82 (Homeobox domain-containing protein): (L4 larva Ce, in situ reporter) PMID:32814896
- syg-1 (Ig-like domain-containing protein;Synaptogenesis protein syg-1): (Nematoda Life Stage, in situ reporter) PMID:19341471
- cam-1 (Tyrosine-protein kinase receptor cam-1): (Nematoda Life Stage, in situ reporter) PMID:10556063
